Relations of Homo sapiens FCAR in curated interaction databases, through Pathway Commons

FCAR interacts with CD79A (HPRD) [PMID 10438530]; EFR3B (IntAct/BioGRID) [PMID 26186194, 28514442, 33961781]; FCER1G (BioGRID) [PMID 15096494]; FCGR1A (BioGRID/HPRD) [PMID 8530370, 16517729]; HAL (BioGRID) [PMID 26186194]; IGHA1 (IntAct) [PMID 12768205]; LARP1 (IntAct) [PMID 31585087]; LYN (BioGRID/HPRD) [PMID 9427690]; OSCAR (HPRD) [PMID 15085135]; PBLD (BioGRID) [PMID 33961781]; PILRA (HPRD) [PMID 15085135]; PPP2CA (HPRD) [PMID 18768864].